# NR1D1 (nuclear receptor subfamily 1 group D member 1)

Organism: Homo sapiens
Source: ChEA3 tissue library, muscle
Content: genes co-expressed with the factor in samples of this tissue

Co-expressed genes (300):
BHLHE41, PDE4A, CAMTA2, POU6F1, TBC1D17, PER1, NFIX, GDF15, PATL1, STIM1, MEF2D, CNKSR1, KLHL38, MAU2, MLXIP, CBX7, NFIC, ARAF, FOXJ2, MAP2K3, KCNT1, TECR, CLCN1, SPSB3, ASB10,
METTL25B, DGKZ, MAP2K5, IPO13, FBXW4, SEMA6C, NATD1, DENND4B, SLC27A1, TEF, MAP2K7, ATP2B2, ADSS1, HHATL, RXRA, ZFAND3, FHOD1, SBK1, CRAT, ZHX2, HSF4, PLCD4, MAPT, TRIM7, CTDNEP1,
COX6A2, RANBP10, EPS15L1, CBFA2T3, CAMK2B, TRIM54, THRA, ASB16, LRRC14B, MAP3K10, SYNPO, PRICKLE3, KCNA7, SCN4A, SCN1B, CIROZ, PNPLA7, VPS4A, UCKL1, RASA4, GBX1, TRIP10, CIART, NFE2L1, TRAPPC9,
CARM1, MBP, HSF1, DMTN, TMOD4, FOXO4, WDTC1, RNF123, CLUH, LBX1, RNF10, SEMA4D, PHKG1, TESK1, NOL3, FYCO1, FXYD1, CHCHD10, UBAC1, ASPSCR1, D2HGDH, MOB2, FLII, NEURL1, PCIF1,
SLC48A1, LRRC20, OSBP, MAF1, DYRK1B, MYBPC2, PFKFB1, PPP1R1A, ATP2A1, ARX, TPCN1, EEFSEC, CNNM4, CACNB1, LINGO4, RNF157, PROB1, NFATC1, TMEM143, ARHGEF15, POLL, PDK2, C6orf136, NLRX1, TOM1,
DBNDD1, EEF1A2, MAOB, MLXIPL, TESK2, DHPS, SLC29A2, PACSIN3, INTS11, USP2, PLCD3, ECH1, TLR9, EEPD1, MYOZ3, SMTNL2, COG1, DVL1, H1-9P, SLC25A28, FHL3, GAMT, RGMA, ANKRD23, SH2B2,
SMTNL1, RTN2, HEXD, KANSL3, ILRUN, GID4, KCNJ12, EXOC3, IMPA2, MYLK2, ZNF358, ST3GAL3, BCL6, ABTB1, DLGAP4, ZER1, ASB12, PRPF40B, COQ8A, KIF1C, MAPK12, ZNRF1, PPM1J, C10orf71, DUSP26,
ZNF524, TCEA3, SYPL2, PEBP4, NR1H2, FBXO31, PLEKHM2, CRY2, ARHGEF10L, OSBPL7, KCNJ11, LSM10, TCAP, ZNF76, SNAI3, SLC36A2, CRYAB, PYGM, ACADVL, TNNC2, STAC3, MDH2, TUBA8, ULK1, TOB1,
RORC, PACS2, AKAP1, CA4, TAFAZZIN, LDHD, HEXIM2, GPR157, DCAF5, CARNS1, TPSB2, SLC25A42, PEX5, GYS1, CUEDC1, TMEM94, TOB2, ECHDC2, TMEM201, TMCC2, MRPL38, SGCA, TMEM273, MLLT6, ATXN7L2,
SHISA4, PLA2G4F, CACNG1, ZNF592, USF2, UBALD2, RAPGEF3, HCFC1R1, GPD1, SP2, MAST2, ALDH1L1, WDR62, SLC38A3, PERM1, STIMATE-MUSTN1, FAM50B, PLIN5, MAMSTR, EZH1, TMEM150A, ACADS, CNNM3, CAND2, ZNF784,
FAM220A, SSU72, TADA2B, FBP2, HADH, MKNK2, KEAP1, CMBL, CFAP46, SHARPIN, FASTK, TUBA4A, RPL3L, PGM1, UBE2D4, PGAM2, RAD23A, AKT2, URGCP, MYADML2, TLE2, ART1, NPEPL1, TBX1, TLE1,
MN1, AGPAT3, RPUSD4, NRDC, ATP5F1D, GPIHBP1, CPT1B, PLPP7, BTBD6, SPEG, ANK1, JPH1, DBNDD2, TMEM11, P2RY2, MACROD1, SLC17A7, SPTBN4, HOXC10, ZNF423, ACHE, ADHFE1, UCP3, RASA4B, RP5-966M1.6
